# neuromuscular disease

Organism: Saccharomyces cerevisiae S288C
Source: Alliance of Genome Resources disease annotations
Further genes annotated only to more specific terms: 306
Evidence codes: IEA electronic annotation; IMP mutant phenotype; ISS sequence or structural similarity

A neuropathy that affect the nerves that control the voluntary muscles.

Associated genes (6):
- RFC2 (replication factor C subunit 2): implicated via orthology, IEA based on RFC4 (Hsa)
- PGI1 (glucose-6-phosphate isomerase): implicated via orthology, IEA based on GPI (Hsa)
- PRP2 (DEAH-box RNA-dependent ATPase PRP2): implicated via orthology, IEA based on DHX16 (Hsa)
- RQC2 (Rqc2p): implicated via orthology, IEA based on Nemf (Mmu) | implicated, IMP PMID:32934225; ISS based on NEMF (Hsa) PMID:32934225
- RCK2 (serine/threonine protein kinase RCK2): implicated via orthology, IEA based on CaMKII (Dme)
- YVC1 (Yvc1p): implicated via orthology, IEA based on TRPV4 (Hsa)

Identifier: DOID:440
Synonyms: neuromuscular diseases; NEUROMUSCULAR DISORDER
Parent terms: is a musculoskeletal system disease; is a neuropathy
Child terms with annotated genes: muscular disease (218); Charcot-Marie-Tooth disease (45); motor neuron disease (70); neuromuscular junction disease (15); chronic fatigue syndrome (1)
